# SALL4 (spalt like transcription factor 4)

Organism: Homo sapiens
Source: ChEA3 tissue library, brain
Content: genes co-expressed with the factor in samples of this tissue

Co-expressed genes (300):
NR6A1, SHISA2, SKIDA1, GPC3, PARD6B, EFNA5, PRTG, EIF4EP2, HNRNPA1, SNRPFP1, NPM1, SINHCAF, MFAP2, TRIM71, MDK, RPL21, RPL3P2, RPS16P9, OTX2, RPS25, PAMR1, RPS3, RPL18A, CXADR, ACTG1P11,
ACTG1P2, LIN28A, G3BP1, UBE3D, ZIC2, LIN28B, NOS2, USP44, CCNG1, FIGN, SUMO2, SAR1A, HS3ST3B1, EIF2S3, HSPD1, BIRC5, ANP32E, RPL5, RP11-217O12.1, RPL15, GREB1L, UGT3A2, RAX, PAN3, RPL23,
ATP5MC2, AASS, RP11-120I21.3, MCRIP2P1, RP6-24A23.6, ACTN3, SFRP1, SBNO1, SALL4P1, TRA2A, CHP1, PSAT1P1, FEZF1, KRT19P1, HELLS, BRD3, CCNHP1, CNN2P4, FANCD2, RPLP0, HSPE1P3, LIM2, MAD2L1, S1PR2, RP11-371A22.1,
ORC6, FRZB, CKS1B, SRP9, TMEM41B, DERA, CNN2, RP11-85G20.2, ZFHX4, IGF2BP1, ZNF738, EXOSC8, LSM12, BAG4, LTA4H, LMAN1, SERINC5, TMEM209, CDC20, GSTP1, SLX4IP, IGF2BP3, RO60, PTBP2, FILIP1,
DCUN1D4, TMEM88, CDV3, REST, NAP1L1, ADAMTS20, HMGB2, AC009133.22, DEPDC1, TOM1L1, SET, ENO1, EML4, TSPAN6, RBBP4P1, UBE2C, MTCO1P14, NUDT15, TMSB15A, DMKN, RPS13, CCNB2, TLE3, NRIP3, SDK2,
MTF2, AC019084.7, RBMX, TMEM74, RPL23A, PAICS, HSP90AB2P, NEK2P4, ENO3, MYO3B, RPS15A, SNRPB, EIF3E, CKS2, STRN3, EEF1GP1, PCLAF, CTB-162E12.1, UGDH, KRT18P65, EEF1A1, RPL3, SPAG7, MRPS6, RPL19,
TULP1, CCNB1, ABRACL, DCP2, IMPDH2, BCAT1, MARVELD2, EEF1B2, HSP90AA6P, PAWR, PTGIS, TMEM170A, NASP, OSTC, HNRNPC, SEMA3A, ARID3C, ECT2, SLC16A1, NCAPG, PLK1, EGLN3, PAFAH1B2, CENPU, ARID2,
G2E3, CCT4, OSBPL9P3, EIF3M, RTRAF, TRIM59, NAE1, ZNF121, TMEM97, GLI3, EIF3LP1, STK26, CSE1L, CRIP3, CKAP2, PDCD4, PTTG1, SMARCC1, OCLN, HNRNPA2B1, TGFBR1, RP11-230C9.1, ZFP42, CDC123, HNRNPR,
NONO, PRDX6, SNRPD2, RPS23, SFRP2, NANOG, CRABP2, IAH1, ALPL, BARD1, COA1, THRAP3, RP4-765C7.2, AC007325.1, RPS4Y1, NAP1L1P1, MMS22L, DFFA, ALDH7A1, LYPLA1, RAN, VWDE, CLEC2D, EIF4E, PIAS1,
AC079809.2, ILF2, HMGN3, AHCY, NAALAD2, PAX3, TMX1, HSP90AB1, RPL7AP57, CBX5, EEF1A1P29, C18orf54, PPA2, SIX3, MGST1, SLC25A5P1, IRS4, TRAPPC2, TIAL1, RPL10A, RPS5, RP11-278L15.7, CCT6A, RPL36, RPL12,
SRSF7, TMEM14C, RACK1, KIF23, AKR1A1, TGIF2, CLNS1A, GGH, SLC25A37, CCNF, ARL5AP2, ROR1, HMMR, PIMREG, SSB, PSMA3, RPL29, SUMO1, XRCC5, AURKB, TMED4, RPL35A, TAF9B, ARHGEF39, IGDCC3,
TLK1, TOR1AIP2, NARS2, ARID3B, RPS18, RPL9P8, DLGAP5, EIF3F, NUDCD2, ERHP2, APRT, HDAC2, AC005307.3, WDHD1, CSTF1, ZNF90, DEK, RPS27, GUSBP3, GJC1, RP11-974F13.5, SLC25A3, SS18L2, ENPP1, SNRPA1
